Organism: Homo sapiens
Source: miEAA, GO Annotations indirect mature

microRNAs (28):
- hsa-miR-1-3p
- hsa-miR-101-3p
- hsa-miR-125b-5p
- hsa-miR-130a-5p
- hsa-miR-133a-3p
- hsa-miR-149-5p
- hsa-miR-192-5p
- hsa-miR-215-5p
- hsa-miR-218-5p
- hsa-miR-23a-3p
- hsa-miR-23b-3p
- hsa-miR-23c
- hsa-miR-29a-3p
- hsa-miR-29b-3p
- hsa-miR-29c-3p
- hsa-miR-30a-5p
- hsa-miR-30d-5p
- hsa-miR-3148
- hsa-miR-335-5p
- hsa-miR-3613-3p
- hsa-miR-4668-5p
- hsa-miR-486-5p
- hsa-miR-615-3p
- hsa-miR-744-5p
- hsa-miR-767-5p
- hsa-miR-9-5p
- hsa-miR-92a-3p
- hsa-miR-92b-3p

microRNA set: sequestering of TGFbeta in extracellular matrix (GO:0035583)
